# alpha-2B adrenergic receptor binding

Organism: Xenopus tropicalis
Source: Gene Ontology annotations
Aspect: molecular function
Evidence codes: IBA biological aspect of ancestor

Binding to an alpha-2B adrenergic receptor.

Genes annotated directly (1):
- aplp1 (amyloid beta precursor like protein 1): enables, IBA

Identifier: GO:0031695
Parent terms: is a adrenergic receptor binding
